Organism: Mus musculus
Source: miEAA, miRPathDB GO Biological process mature

microRNAs (13):
- mmu-miR-23b-3p
- mmu-miR-664-3p
- mmu-miR-449c-5p
- mmu-miR-511-5p
- mmu-miR-449a-5p
- mmu-miR-135a-5p
- mmu-miR-135b-5p
- mmu-miR-532-5p
- mmu-miR-449b
- mmu-miR-34c-5p
- mmu-miR-23a-3p
- mmu-miR-582-5p
- mmu-miR-503-5p

microRNA set: mammary gland branching involved in pregnancy
